# mmu-miR-147-3p

Organism: Mus musculus
Source: DIANA-TarBase v9

Targets supported by HITS-CLIP (47):
Ovol1, Igfbp2, St7, Actb, Ulbp1, Aplp2, Cibar1, Cep120, Aco1, Bcl11b, Peg3, Nkiras2, Prpf40a, Actg1, Fkbp8, Ttc7, Arl6ip1, Gimap6, Sptbn1, Atad2b, Gnas, Prkaca, Myc, Nsmce1, Mob1a,
Acvr1b, Ski, Atp2a2, Dcun1d3, Kmt2a, Pde3b, Insig1, Larp4b, Socs4, Taf4, Usp14, Kank2, Rnf2, Wnk1, Klhdc3, Dennd1b, Ercc1, Cnot6l, Polr2a, Ube2s, Bach2, Nedd4

Targets supported by qCLASH (1):
Coxfa4
